skeletal muscle tissue growth
Macaca mulatta, Gene Ontology annotations

The increase in size or mass of a skeletal muscle. This may be due to a change in the fiber number or size.

Identifier: GO:0048630
Parent terms: is a developmental growth; part of skeletal muscle tissue development
Aspect: biological process
Evidence codes: IEA electronic annotation

Genes annotated directly: involved in, IEA (4):
- DLL1 (delta like canonical Notch ligand 1)
- CHRNA1 (cholinergic receptor nicotinic alpha 1 subunit)
- VPS54 (VPS54 subunit of GARP complex)
- CHRND (cholinergic receptor nicotinic delta subunit)
